# antibody staining variant

Organism: Caenorhabditis elegans
Source: WormBase phenotype annotations

Any variation in the characteristic expression of a gene product, as detected by antibody staining, compared to control animals.

Genes whose perturbation gives this phenotype (35):
- ale-1: (allele) WBPaper00002773
- apr-1 (Adenomatous polyposis coli protein;Adenomatous polyposis coli protein-related protein 1): (RNAi) WBPaper00031416
- atn-1 (Alpha-actinin, sarcomeric): (allele) WBPaper00005546
- bas-1 (Aromatic-L-amino-acid decarboxylase): (allele) WBPaper00001861
- basl-1 (Aromatic-L-amino-acid decarboxylase): (allele) WBPaper00001861
- capg-2 (CAP-G condensin subunit): (RNAi) WBPaper00065997
- cat-1 (Major facilitator superfamily (MFS) profile domain-containing protein): (allele) WBPaper00001861
- cat-4 (GTP cyclohydrolase 1): (allele) WBPaper00001861
- cdc-25.2 (M-phase inducer phosphatase;M-phase inducer phosphatase cdc-25.2): (allele) WBPaper00002773
- cin-4 (DNA topoisomerase-like protein cin-4): (RNAi) WBPaper00065997
- dpy-11 (Thioredoxin-related transmembrane protein 1): (allele) WBPaper00005747
- dpy-5 (Cuticle collagen dpy-5): (allele) WBPaper00005747
- egl-27 (Egg-laying defective protein 27;GATA-type domain-containing protein): (allele) WBPaper00003450
- eri-1 (3'-5' exonuclease eri-1): (allele) WBPaper00061881
- gck-1 (Germinal center kinase 1;non-specific serine/threonine protein kinase): (RNAi) WBPaper00035301
- hmr-1 (Cadherin-related hmr-1): (RNAi) WBPaper00003046
- let-2 (Collagen alpha-2(IV) chain): (allele) WBPaper00049933
- let-60 (Ras protein let-60): (allele) WBPaper00031318
- lin-39 (Homeobox protein lin-39): (allele) WBPaper00001861
- lit-1 (Serine/threonine kinase NLK): (RNAi) WBPaper00031416
- met-2 (Histone-lysine N-methyltransferase met-2): (RNAi) WBPaper00040176; (RNAi) WBPaper00065997
- mex-6 (Zinc finger protein mex-6): (RNAi) WBPaper00005160
- mlc-4 (Myosin regulatory light chain): (RNAi) WBPaper00003624
- mod-5 (Transporter): (allele) WBPaper00036766
- mom-5 (Protein mom-5): (RNAi) WBPaper00031416
- mpk-1 (Mitogen-activated protein kinase mpk-1): (allele) WBPaper00031318
- pop-1 (Protein pop-1): (RNAi) WBPaper00031416
- pxl-1 (Paxillin homolog 1): (allele) WBPaper00038481
- sin-3 (Paired amphipathic helix protein sin-3): (RNAi) WBPaper00040176
- spn-4 (RRM domain-containing protein): (RNAi) WBPaper00005160
- top-2 (DNA topoisomerase 2 top-2): (RNAi) WBPaper00065997
- tra-2 (Sex-determining transformer protein 2): (allele) WBPaper00028730
- unc-128: (allele) WB:WBVar00241545
- wrm-1 (Armadillo repeat-containing protein wrm-1): (RNAi) WBPaper00031416
- Y52B11A.19 (THAP-type domain-containing protein): (RNAi) WBPaper00003046

Further genes annotated to more specific terms (177):
rpn-8, lpin-1, air-1, hcp-2, dpy-19, wdr-5.1, amph-1, W03C9.5, sun-1, mes-2, egl-45, mel-28, egl-46, set-16, eri-5, egl-44, par-5, ash-2, zyg-9, pal-1, mig-14, sec-16A.1, fnci-1, him-1, R10E11.13,
goa-1, ect-2, rec-8, fncm-1, tfg-1, egl-20, tac-1, smf-2, egl-5, arp-1, smf-1, rack-1, oma-2, met-1, bmk-1, unc-105, sem-4, pbo-1, tax-6, arx-1, ZC247.6, icp-1, ham-1, sti-1, vps-4,
tlk-1, zen-4, C08C3.7, 21ur-12960, ahsa-1, unc-45, rab-7, daf-18, hyls-1, ifg-1, emc-6, ham-3, mrg-1, asd-2, sod-5, par-4, air-2, npp-6, eat-16, atl-1, zwl-1, rpn-10, cdk-1, oma-1, vab-1,
mig-1, cbp-1, rpa-1, ocrl-1, pph-5, mep-1, npp-2, pha-4, unc-73, par-3, acs-1, hcp-1, M117.3, pry-1, bar-1, knl-1, F21H12.11, ama-1, unc-86, unc-40, unc-7, npp-10, pas-4, unc-17, lin-18,
bub-1, egl-43, bub-3, rbx-1, pbs-2, xnd-1, egl-15, par-6, sdc-3, mom-1, rpt-4, capg-1, fbf-1, mrpl-9, vab-10, atg-7, ham-2, ego-1, clr-1, lin-15A, Y71F9AL.6, par-1, htp-3, rho-1, coh-3,
cct-4, rsbp-1, unc-94, ndc-80, scc-2, zim-1, Y71H2AL.2, arx-5, mom-4, skr-1, dpy-27, rad-51, ZC247.2, nmy-2, wsp-1, arx-2, ZC247.1, lin-11, rnp-8, sod-1, Y38F2AR.28, pgl-1, Y38F2AR.24, mrpl-1, dlc-1,
H12I13.7, dnc-2, fcd-2, daf-41, let-92, sdc-2, unc-47, epg-6, mex-3, unc-82, car-1, aph-1, emr-1, lin-17, dpy-28, ifo-1, klp-19, cls-2, top-3A, mom-2, R12E2.17, lin-56, cct-6, dpy-26, unc-30,
sex-1, lin-15B

Identifier: WBPhenotype:0000424
Parent terms: is a protein expression variant
Child terms with annotated genes: antibody staining reduced (97); antibody staining increased (17); antibody subcellular localization variant (66); ectopic expression antibody (33); pattern antibody staining variant (8)
